Organism: Homo sapiens
Source: DSigDB
Evidence: ChEMBL activity

Targets (3):
- CYP2C9 (cytochrome P450 family 2 subfamily C member 9): AC50 630.96 nM; Potency 631.0 nM
- ALDH1A1 (aldehyde dehydrogenase 1 family member A1): Potency 14125.4 nM
- EHMT2 (euchromatic histone lysine methyltransferase 2): Potency 70794.6 nM

Compound: ETHACRYNIC ACID
